GO term: preribosome, large subunit precursor
Species: Candida dubliniensis CD36
Database: Gene Ontology annotations
Description: A preribosomal complex consisting of 27SA, 27SB, and/or 7S pre-rRNA, 5S rRNA, ribosomal proteins including late-associating large subunit proteins, and associated proteins; a precursor of the eukaryotic cytoplasmic large ribosomal subunit.
Identifier: GO:0030687
Parent terms: is a preribosome
Aspect: cellular component
Evidence codes: IEA electronic annotation

Genes annotated directly (1):
- MDN1 (AAA family ATPase midasin): part of, IEA
